Amebiasis
Homo sapiens, DisGeNET, all sources

UMLS: C0002438
Class: Disease or Syndrome

Score 0.1 to 0.3 (1):
LINC02634

Score below 0.1, mostly text-mined (36):
LEPR, PIK3CA, PIK3CB, PIK3CD, PIK3CG, CASP1, COL3A1, FN1, HLA-DRB1, HMGB1, IFNG, IL4, CXCL8, CXCR2, LAMA2, MEIS2, MEOX2, PITX2, MAPK8, REG1A, RELA, SPP1, SYT1, TFAP2B, NR2E1,
TNF, MMRN1, ZFPM2, AGO2, MYDGF, DCLRE1C, GORASP1, IL25, WNK1, ZC3H12A, RBM45
